# acireductone dioxygenase [iron(II)-requiring] activity

Organism: Gallus gallus
Source: Gene Ontology annotations
Aspect: molecular function
Evidence codes: IBA biological aspect of ancestor; IEA electronic annotation

Catalysis of the reaction: 1,2-dihydroxy-5-(methylthio)pent-1-en-3-one + O2 = 4-methylthio-2-oxobutanoate + formate + H+.

Genes annotated directly (1):
- ADI1 (acireductone dioxygenase 1): enables, IEA; IBA

Identifier: GO:0010309
Synonyms: 1,2-dihydroxy-3-keto-5-methylthiopentene dioxygenase activity; acireductone dioxygenase (Fe2+-requiring) activity
Parent terms: is a oxidoreductase activity, acting on single donors with incorporation of molecular oxygen, incorporation of two atoms of oxygen
